# Methionine Cysteine metabolism

Organism: Homo sapiens
Source: INOH, ConsensusPathDB

Genes (24):
MAT2A, CARS1, BHMT, AHCY, AHCYL1, LDHC, BAAT, MAT1A, CBS, GAD2, CDO1, LDHAL6B, MAT2B, GOT1, CSAD, LDHA, GOT2, MTR, MARS1, GAD1, MPST, LDHB, CTH, AHCYL2
